Organism: Homo sapiens
Source: RegNetwork

Targets (1):
- BCL6 (BCL6 transcription repressor)

Regulator: BCL6B (BCL6B transcription repressor)
